Compounds and their targets, Probes & Drugs
Organism: Homo sapiens

PD005163: COMT (inhibitor)
PD005218: COMT (inhibitor)
BIA: COMT (inhibitor)
NEBICAPONE: COMT (inhibitor; biochemical pActivity 7.3; drug target)
opicapone: COMT (inhibitor; biochemical pActivity 8.5; drug target)
opicapone: COMT (inhibitor; biochemical pActivity 9.0)
NITECAPONE: COMT (modulator; biochemical pActivity 7.75); GPR35 (cellular pActivity 5.43)
Capzimin: COPS5 (biochemical pActivity 4.52); STAMBP (biochemical pActivity 5.35); PSMD14 (inhibitor; biochemical pActivity 6.44; cellular pActivity 5.96)
CSN5i-3: COPS5 (biochemical pActivity 8.23)
RO0316849-000: COQ8A (inhibitor; biochemical pActivity 6.09); GRK2 (inhibitor; biochemical pActivity 5.64); AKT2 (inhibitor; biochemical pActivity 5.7)
GW445017X: COQ8A (inhibitor; biochemical pActivity 6.13)
GW829350X: COQ8A (inhibitor; biochemical pActivity 6.14); AKT1 (inhibitor; biochemical pActivity 5.63)
GW701032X: COQ8A (inhibitor; biochemical pActivity 6.14); MAPK14 (biochemical pActivity 6.69); ATM (inhibitor; biochemical pActivity 6.59)
GW709199X: COQ8A (inhibitor; biochemical pActivity 6.34)
GSK299495A: COQ8A (inhibitor; biochemical pActivity 6.63)
GSK357952A: COQ8A (inhibitor; biochemical pActivity 6.88)
VEDAPROFEN: COX-1 (inhibitor; drug target)
GSK292658A: COX5A (inhibitor; biochemical pActivity 5.81); ADK (inhibitor; biochemical pActivity 5.88)
PD243360: CPA1 (biochemical pActivity 4.41); CPB (biochemical pActivity 4.4); CPB1 (biochemical pActivity 4.83)
Phenylalanine-N-Sulfonamide: CPA1 (biochemical pActivity 6.19)
L-BENZYLSUCCINIC ACID: CPA1 (biochemical pActivity 6.35)
CPA inhibitor: CPA1 (biochemical pActivity 6.5)
(2R)-2-benzyl-3-nitropropanoic acid: CPA1 (biochemical pActivity 6.82)
SQ-14603: CPA1 (biochemical pActivity 7.96); FOLH1 (biochemical pActivity 7.96)
PMID18324760C28: CPA1 (biochemical pActivity 9.3); ACE2 (inhibitor; biochemical pActivity 9.9)
PD041490: CPA1 (inhibitor; covalent)
PD194632: CPA1 (inhibitor; covalent)
PD195578: CPA1 (inhibitor; covalent)
S-BMPA: CPA3 (biochemical pActivity 8.11); MMP8 (inhibitor)
PD179881: CPB1 (biochemical pActivity 4.68); CPB (biochemical pActivity 4.71)
PD182821: CPB1 (biochemical pActivity 5.43); CPB2 (biochemical pActivity 6.23)
US8710232, 8: CPB1 (biochemical pActivity 5.95)
DL-guanidinoethylmercaptosuccinic acid: CPB1 (biochemical pActivity 5.96)
SAR-126119: CPB1 (biochemical pActivity 7.52)
US8710232, 7: CPB1 (biochemical pActivity 7.8)
SQ-24798: CPB1 (biochemical pActivity 8.69); CPB2 (inhibitor; biochemical pActivity 8.4); CPN1 (inhibitor; biochemical pActivity 8.7)
PD128603: CPB1 (biochemical pActivity 9.0); CPB2 (biochemical pActivity 8.34)
OSCILLAMIDE Y: CPB2 (biochemical pActivity 6.4)
PD177792: CPB2 (biochemical pActivity 6.52)
AZD-9684: CPB2 (biochemical pActivity 6.73)
